glycosylphosphatidylinositol-mannosyltransferase I complex
Macaca mulatta, Gene Ontology annotations

A protein complex that is involved in the transfer of the four mannoses in the GPI-anchor precursor. In yeast S. cerevisiae this complex consists of Pbn1p and Gpi14p and in rat this complex consists of PIG-X and PIG-M.

Identifier: GO:1990529
Parent terms: is a mannosyltransferase complex; is a endoplasmic reticulum protein-containing complex
Aspect: cellular component
Evidence codes: IBA biological aspect of ancestor

Genes annotated directly (1):
- PIGM (phosphatidylinositol glycan anchor biosynthesis class M): part of, IBA
